Organism: Danio rerio
Source: Alliance of Genome Resources disease annotations
Evidence codes: IEA electronic annotation

Associated genes (1):
- lrp5 (low density lipoprotein receptor-related protein 5): implicated via orthology, IEA based on LRP5 (Hsa)

Disease: exudative vitreoretinopathy 4
An exudative vitreoretinopathy that has material basis in homozygous, compound heterozygous, or heterozygous mutation in the LRP5 gene on chromosome 11q13.2.
Identifier: DOID:0111411
Synonyms: EVR4
Parent terms: is a exudative vitreoretinopathy; is a autosomal genetic disease
